Organism: Danio rerio
Source: Alliance of Genome Resources curated wild-type expression
Aspect: zebrafish anatomy

Genes expressed here (22):
- desma (desmin a): (Larval:Protruding-mouth, RNA in situ) PMID:24306108
- pdgfrb (platelet-derived growth factor receptor, beta polypeptide): (Hatching:Long-pec, RNA in situ) PMID:25250569
- kdr (kinase insert domain receptor (a type III receptor tyrosine kinase)): (Pharyngula:Prim-25, RNA in situ) PMID:31433980
- flt4 (fms related receptor tyrosine kinase 4): (Pharyngula:Prim-25, RNA in situ) PMID:31433980
- kmt2a (lysine methyltransferase 2A): (Larval:Protruding-mouth, RNA in situ) PMID:21784840
- foxl2a (forkhead box L2a): (Segmentation:20-25 somites, RNA in situ) PMID:36341978
- clul1 (clusterin like 1): (Segmentation:26+ somites, RNA in situ) PMID:25434681
- cxcr4a (C-X-C motif chemokine receptor 4a): (Pharyngula:Prim-25, RNA in situ) PMID:23863480
- edn1 (endothelin 1): (Pharyngula:Prim-25, RNA in situ) PMID:23863480
- cspg4 (chondroitin sulfate proteoglycan 4): (Larval:Protruding-mouth, RNA in situ) PMID:24306108
- tmem88a (transmembrane protein 88 a): (Segmentation:20-25 somites, RNA in situ) PMID:23903195
- foxl2b (forkhead box L2b): (Segmentation:20-25 somites, RNA in situ) PMID:36341978
- ptgs1 (prostaglandin-endoperoxide synthase 1): (Larval:Day 4, RNA in situ) PMID:12011329
- pdgfra (platelet-derived growth factor receptor, alpha polypeptide): (Hatching:Long-pec, RNA in situ) PMID:25250569
- kdrl (kinase insert domain receptor like): (Larval:Day 4, RNA in situ) PMID:12011329; (Pharyngula:Prim-5, RNA in situ) PMID:21429985; 1 more
- tagln2 (transgelin 2): (Larval:Protruding-mouth, RNA in situ) PMID:24306108; (Hatching:Long-pec, RNA in situ) PMID:24306108
- cldn5b (claudin 5b): (Larval:Protruding-mouth, RNA in situ) PMID:24306108
- iqgap2 (IQ motif containing GTPase activating protein 2): (Pharyngula:Prim-5, RNA in situ) PMID:26286209
- cdh5 (cadherin 5): (Larval:Protruding-mouth, RNA in situ) PMID:24306108; (Pharyngula:Prim-15, RNA in situ) PMID:21429985; 2 more
- desmb (desmin b): (Larval:Protruding-mouth, RNA in situ) PMID:24306108
- aqp1a.1 (aquaporin 1 (Colton blood group) a, tandem duplicate 1): (Pharyngula:Prim-25, RNA in situ) PMID:20739606
- rgs5a (regulator of G protein signaling 5a): (Larval:Protruding-mouth, RNA in situ) PMID:24306108

Further genes annotated to more specific terms (67):
slc16a2 stat1b cyp1a sod3b vegfaa adamts13 mt2 col4a1 sulf2b aplnra sox7 lmx1bb casp21 cnn2 efnb2a mrc1a hlx1 rprma limk2 eng sulf1 acta2 gfap sod2 acvrl1
sod1 pdlim3a erg hmga2 ccdc3b icam3 itga4 emilin2b mcamb rprml yrk nrp1b cd248b fabp4a thsd1 hey2 nrp2b iqgap1 cldn5a elmo1 tie1 elmo2 sulf2a slc34a2aas tpm4a
she thrab st3gal4 dll4 igfbp7 foxc1a dab2 fli1 stab2 rprmb stab1 naa35 vegfba col4a2 st3gal2 limk1a flt1

Structure: cranial blood vessel
Blood vessel part of cranial vasculature.
Identifier: ZFA:0005297
Parent terms: is a blood vessel; part of cranial vasculature
Child terms with annotated genes: primordial hindbrain channel (27); anterior cerebral vein (3); basal communicating artery (10); basilar artery (7); mid cerebral vein (33); primordial midbrain channel (17); primary head sinus (13); ocular blood vessel (25)
